Disease: myelodysplastic syndrome
Species: Caenorhabditis elegans
Database: Alliance of Genome Resources disease annotations
Description: A bone marrow cancer that is characterized by under production of white blood cells, red blood cells and platelets.
Identifier: DOID:0050908
Synonyms: dysmyelopoietic syndrome; dysmyelopoietic syndromes; hematopoetic myelodysplasia; hematopoetic myelodysplasias; MDS; myelodysplastic syndromes
Parent terms: is a syndrome; is a bone marrow cancer
Child terms with annotated genes: paroxysmal nocturnal hemoglobinuria (2); AMED syndrome (1); alpha-thalassemia myelodysplasia syndrome (1); Refractory Anemia (26)
Evidence codes: IEA electronic annotation

Associated genes (45):
- arx-3 (Actin-related protein 2/3 complex subunit): implicated via orthology, IEA based on ARPC1B (Hsa)
- atg-7 (Ubiquitin-like modifier-activating enzyme ATG7): implicated via orthology, IEA based on Atg7 (Mmu)
- C28G1.6 (RING-type domain-containing protein): implicated via orthology, IEA based on MEFV (Hsa)
- C46F11.4 (RNA helicase): marker via orthology, IEA based on DDX42 (Hsa)
- cbp-1 (Protein cbp-1): implicated via orthology, IEA based on Crebbp (Mmu)
- cki-1 (Cyclin-dependent kinase inhibitor 1): implicated via orthology, IEA based on CDKN1B (Hsa)
- cki-2 (Cyclin-dependent kinase inhibitor domain-containing protein): implicated via orthology, IEA based on CDKN1B (Hsa)
- egrh-1 (Early growth response factor homolog 1): implicated via orthology, IEA based on Egr1 (Mmu)
- egrh-3 (C2H2-type domain-containing protein): implicated via orthology, IEA based on Egr1 (Mmu)
- elt-1 (GATA-type domain-containing protein;Transcription factor elt-1): marker via orthology, IEA based on GATA1 (Hsa); IEA based on GATA1 (Hsa), GATA2 (Hsa) | implicated via orthology, IEA based on GATA2 (Hsa)
- elt-2 (Transcription factor elt-2): implicated via orthology, IEA based on Gata1 (Mmu)
- F43C11.8 (RING-type domain-containing protein): implicated via orthology, IEA based on MEFV (Hsa)
- F53A10.2 (Rap-GAP domain-containing protein): marker via orthology, IEA based on RAP1GAP (Hsa)
- F56A4.3 (GST N-terminal domain-containing protein): implicated via orthology, IEA based on GSTP1 (Hsa)
- F56A4.4 (GST N-terminal domain-containing protein): implicated via orthology, IEA based on GSTP1 (Hsa)
- gpb-1 (Guanine nucleotide-binding protein subunit beta-1;WD_REPEATS_REGION domain-containing protein): implicated via orthology, IEA based on GNB1 (Hsa)
- gst-1 (Glutathione S-transferase P): implicated via orthology, IEA based on GSTP1 (Hsa)
- gst-10 (Glutathione S-transferase P 10;glutathione transferase): implicated via orthology, IEA based on GSTM1 (Hsa); IEA based on GSTM1 (Hsa), GSTP1 (Hsa)
- gst-23 (Glutathione S-transferase): implicated via orthology, IEA based on GSTM1 (Hsa); IEA based on GSTM1 (Hsa), GSTP1 (Hsa)
- gst-25 (Glutathione S-transferase): implicated via orthology, IEA based on GSTP1 (Hsa)
- gst-41 (glutathione transferase): implicated via orthology, IEA based on GSTP1 (Hsa)
- idh-1 (Isocitrate dehydrogenase): implicated via orthology, IEA based on IDH1 (Hsa)
- let-60 (Ras protein let-60): implicated via orthology, IEA based on NRAS (Hsa)
- mes-2 (Histone-lysine N-methyltransferase mes-2): implicated via orthology, IEA based on EZH2 (Hsa)
- mtrr-1 (Methionine synthase reductase): implicated via orthology, IEA based on MTRR (Hsa)
- oct-1 (Organic cation transporter 1): marker via orthology, IEA based on SLC22A5 (Hsa)
- oct-2 (Major facilitator superfamily (MFS) profile domain-containing protein): marker via orthology, IEA based on SLC22A5 (Hsa)
- pag-3 (Zinc finger protein GFI1 homolog pag-3): marker via orthology, IEA based on GFI1 (Hsa) | implicated via orthology, IEA based on gfi1aa (Dre)
- pat-3 (Integrin beta pat-3): marker via orthology, IEA based on ITGB3 (Hsa)
- polg-1 (DNA-directed DNA polymerase): implicated via orthology, IEA based on Polg (Mmu)
- prp-8 (Pre-mRNA-splicing factor 8 homolog): implicated via orthology, IEA based on PRP8 (Sce)
- rcs-1 (RING-type domain-containing protein): implicated via orthology, IEA based on MEFV (Hsa)
- rps-14 (Small ribosomal subunit protein uS11): implicated via orthology, IEA based on rps14 (Dre)
- rsp-4 (putative splicing factor, arginine/serine-rich 4): implicated via orthology, IEA based on SRSF2 (Hsa), Srsf2 (Mmu)
- rsp-7 (putative splicing factor, arginine/serine-rich 7): marker via orthology, IEA based on SRSF11 (Hsa)
- sem-4 (Spalt-like protein sem-4): implicated via orthology, IEA based on SALL4 (Hsa)
- sftb-1 (Splicing factor 3B subunit 1 domain-containing protein): implicated via orthology, IEA based on HSH155 (Sce), SF3B1 (Hsa), Sf3b1 (Mmu)
- T22F7.1 (Major facilitator superfamily (MFS) profile domain-containing protein): marker via orthology, IEA based on SLC22A5 (Hsa)
- trt-1 (Telomerase reverse transcriptase): marker via orthology, IEA based on TERT (Hsa)
- xpd-1 (General transcription and DNA repair factor IIH helicase subunit XPD): implicated via orthology, IEA based on ERCC2 (Hsa)
- Y45G12C.3 (GST N-terminal domain-containing protein): implicated via orthology, IEA based on GSTP1 (Hsa)
- ZK1240.1 (RING-type domain-containing protein): implicated via orthology, IEA based on MEFV (Hsa)
- ZK1240.2 (RING-type domain-containing protein): implicated via orthology, IEA based on MEFV (Hsa)
- ZK1240.3 (RING-type domain-containing protein): implicated via orthology, IEA based on MEFV (Hsa)
- ZK1240.9 (RING-type domain-containing protein): implicated via orthology, IEA based on MEFV (Hsa)

Further genes annotated to more specific terms (30):
- pus-1 (Pseudouridylate synthase 1 homolog;tRNA pseudouridine synthase)
- piga-1 (PIGA GPI anchor biosynthesis domain-containing protein)
- cyp-13A8 (Putative cytochrome P450 CYP13A8)
- yars-2 (Tyrosine--tRNA ligase)
- pigt-1 (Phosphatidylinositol glycan, class T)
- adh-5 (Alcohol dehydrogenase class-3)
- glrx-5 (Glutaredoxin-related protein 5, mitochondrial)
- cyp-13A1 (Putative cytochrome P450 CYP13A1)
- cyp-13A7 (Putative cytochrome P450 CYP13A7)
- cyp-13A6 (Putative cytochrome P450 CYP13A6)
- hpo-31 (CCA tRNA nucleotidyltransferase 1, mitochondrial)
- cyp-25A3 (Cytochrome P450)
- hsp-6 (Heat shock protein hsp-6)
- dnj-15 (J domain-containing protein)
- cyp-25A1 (Cytochrome P450)
- cyp-25A2 (Cytochrome P450)
- cyp-13A4 (Putative cytochrome P450 CYP13A4)
- crt-1 (Calreticulin)
- lars-2 (leucine--tRNA ligase)
- cyp-13B2 (Cytochrome P450)
- cyp-13A12 (Cytochrome P450)
- cyp-13A11 (Cytochrome P450)
- xnp-1 (Transcriptional regulator ATRX homolog)
- cyp-25A4 (Cytochrome P450)
- abtm-1 (ABC transmembrane type-1 domain-containing protein;Iron-sulfur clusters transporter ABCB7, mitochondrial)
- cyp-13A5 (Putative cytochrome P450 CYP13A5)
- cyp-13A2 (Putative cytochrome P450 CYP13A2)
- cyp-13A10 (Putative cytochrome P450 CYP13A10)
- cyp-13A3 (Putative cytochrome P450 CYP13A3)
- cyp-13B1 (Putative cytochrome P450 cyp-13B1)
